Periodontitis, Juvenile
Homo sapiens, Harmonizome dataset HuGE Navigator Gene-Phenotype Associations

Set type: phenotype
Association: gene-phenotype associations by automated GWAS curation
Measurement: genetic association by text-mining

Genes (18):
- FCGR3A (Fc gamma receptor IIIa)
- FPR1 (formyl peptide receptor 1)
- HLA-A (major histocompatibility complex, class I, A)
- HLA-B (major histocompatibility complex, class I, B)
- HLA-C (major histocompatibility complex, class I, C)
- HLA-DQB1 (major histocompatibility complex, class II, DQ beta 1)
- HLA-DRB1 (major histocompatibility complex, class II, DR beta 1)
- HLA-DRB3 (major histocompatibility complex, class II, DR beta 3)
- HLA-DRB4 (major histocompatibility complex, class II, DR beta 4)
- HLA-DRB5 (major histocompatibility complex, class II, DR beta 5)
- IL1A (interleukin 1 alpha)
- IL1B (interleukin 1 beta)
- IL1RN (interleukin 1 receptor antagonist)
- IL4 (interleukin 4)
- PLAT (plasminogen activator, tissue type)
- SERPINE1 (serpin family E member 1)
- TNF (tumor necrosis factor)
- VDR (vitamin D receptor)
